Therapeutic Target Database, clinical trial target

Drugs by highest clinical status
Phase 3: Epigallocatechin gallate (inhibitor)
Investigative: NADPH (cofactor); ISORHAMNETIN (inhibitor); 2-Hexadecynoic acid (inhibitor); GALLOCATECHIN GALLATE (inhibitor); Chrysin (inhibitor); 3,7,3',4'-TETRAHYDROXYFLAVONE (inhibitor); (-)-CATECHINGALLATE (inhibitor); MORIN (inhibitor); KAEMPFEROL (inhibitor)

Function: Participates in fatty acid biosynthesis and polyunsaturated fatty acid biosynthesis. Catalyzes the NADPH-dependent reduction of beta-ketoacyl-ACP substrates to beta-hydroxyacyl-ACP products, the first reductive step in the elongation cycle of fatty acid biosynthesis.
EC number: EC 1.1.1.100
Class: Short-chain dehydrogenases reductase
Synonyms: 3-oxoacyl-acyl-carrier protein reductase
Gene: Malaria fabG
Target: Plasmodium Oxoacyl-[acyl-carrier protein] reductase (Malaria fabG)
